Organism: Homo sapiens
Source: miEAA, GO Annotations indirect mature

microRNAs (8):
- hsa-miR-142-3p
- hsa-miR-186-5p
- hsa-miR-193b-3p
- hsa-miR-34a-5p
- hsa-miR-5700
- hsa-miR-574-5p
- hsa-miR-6867-5p
- hsa-miR-92b-3p

microRNA set: positive regulation of DNA ligase activity (GO:1904877)
